# dorsal aorta development

Organism: Mus musculus
Source: Gene Ontology annotations
Aspect: biological process
Evidence codes: IEP expression pattern; IMP mutant phenotype

The progression of the dorsal aorta over time, from its initial formation to the mature structure. The dorsal aorta is a blood vessel in a single-pass circulatory system that carries oxygenated blood from the gills to the rest of the body. In a single-pass circulatory system blood passes once through the heart to supply the body once.

Genes annotated directly (2):
- Ngfr (nerve growth factor receptor (TNFR superfamily, member 16)): involved in, IMP PMID:11559852
- Nkx3-1 (NK3 homeobox 1): involved in, IEP PMID:9142502

Further genes annotated to more specific terms (8):
Acvrl1, Bmpr1a, Dll4, Eng, Hey1, Hey2, Rbpj, Srf

Identifier: GO:0035907
Parent terms: is a aorta development
Child terms with annotated genes: dorsal aorta morphogenesis (8)
